Organism: Homo sapiens
Source: Enrichr library DepMap CRISPR GeneDependency CellLines 2023
Set type: genes whose CRISPR knockout reduces the fitness of a cancer cell line
Resource: https://depmap.org/

Genes (354):
MRPS15 CBLL1 TMEM242 LGALS9 TMX2 INTS4 SNRPD3 BCS1L CXCL2 TFAP4 MRPL51 RNASEK CEND1 UNC119 MRPS18B COXFA4L2 RAB10 OR4C46 MYBL2 CEP97 GLMN UQCRQ OR4K1 SCG5 ICE2
KRTAP19-7 DMXL1 GUCA2A CIAO2A CEP135 DUXA RPL13A PSENEN NDUFS1 WRN BOD1L1 MRPS31 RRN3 RFK IPPK TRNAU1AP KRTAP21-1 SINHCAF HAPSTR1 MAP1LC3B MRPS35 NDUFAF7 UQCRB KIAA1143 COX4I1
OST4 EIF2AK4 RASGRP2 CIT RPS2 PIK3CA RDM1 KRTAP9-3 TRMT10C SREBF1 REV3L HAPLN2 COASY ATP5PO TEFM COX11 CTNNB1 NDUFA2 MICOS13 TAF5L CUL2 PRPF39 H3-4 COX5B HNRNPA1
RBM18 UBE2Z VCL OR5AN1 ATP5MC2 CXCL1 CKS2 OR10C1 SCNM1 FERMT3 TEDC2 ATP5ME MRPL19 RPIA RPL6 MPPE1 FCGR1A NDUFV2 KCNA10 POLR1D SETDB1 VOPP1 GART OR7G3 RARS2
RPL23A ANKRD17 SPRR1B SPRR1A NOA1 LCE1F FAAP24 WARS2 IMMT RPL35A MT2A NDUFA1 BAP1 YIPF3 RTTN PRKRIP1 BRI3 VEZT MRPL28 DPY30 TRMT6 UBE2D4 BLTP2 MRPL12 MRE11
WAPL RAB7A MDM2 COA7 KMT5B CNOT11 WDR36 DOT1L SDHAF2 RGP1 TUBE1 MRPL24 SUZ12 MRPS7 KRTAP5-3 MRPL3 YWHAZ WDR70 DNAJA1 KRT8 TRAPPC2L RPSA LARS2 MANF NDUFB6
CEP350 C9orf78 MIOS AARS2 OR1D5 PRORP COX6C NACA2 FH CYC1 GGTLC1 NDUFA6 NAMPT VTI1B MARCHF8 NFYA LCE2C HEMK2 SPATA31A3 MIMS1 MRPL2 TTC7A EED GRAP XRCC2
PTBP1 DHODH NDUFAF3 POT1 ERCC6L MRPS25 COX6B1 FASTKD5 MT1G MRPL50 OR3A1 SOWAHC MPHOSPH8 CTBP2 DAZAP1 ASNS EEF1A1 COXFA4 ACTR5 COP1 NCKAP1 BMPR1A NPM1 GNAQ HES1
PGM3 SEPTIN14 PFAS QRSL1 NDUFA13 MCMBP MRPL1 ABHD17A MXRA7 RPL15 NDUFS2 CACYBP FERMT1 RPL36A ADSS2 NDUFA8 SMG1 MRPS9 CDIN1 KLF5 PC TGIF1 PALB2 DROSHA SFTA2
STEEP1 METTL17 PTTG1 DDA1 ZWILCH TAF13 MICOS10 NASP MBTPS2 TCERG1 RPL7L1 SSBP3 CDCA3 TRIP13 SOX9 KRAS FRG2C ATXN10 ANKRD49 DARS2 RPL22L1 C1D MRPS6 SIGLEC11 DNLZ
RNF168 MYB TIPRL PMVK NDUFB8 OR13C8 PRADC1 NUTM2A RAB6A RPL21 UMPS UBE2H KNTC1 SLC31A1 FPGS PIK3R4 ATIC JTB GLUL MTX2 NDUFC1 MRPL16 DRG1 DET1 CSDE1
MRPL18 PPM1D PARS2 DAXX RNF212B BARD1 OR4A5 ORC3 BRAP COA5 COMMD8 BRD2 ANKRD65 MAPRE1 GNPNAT1 LGALS9B MED10 MRPS18C BRCA2 KRT33A HUS1 TWNK XRCC4 LTB4R CAST
RAD51B COX10 HIGD2A ELOF1 UQCR11 ASCC3 MTHFD1 MRPL9 EIF3L DNAJB6 NARS2 TCF7L2 C18ORF21 LCE1B TAF1D MRPL14 CCDC22 HSD17B10 SUMO2 COQ2 YJEFN3 DDX19A BET1 TKT NDUFB11
EXOC8 MAD1L1 EGFR ZBTB12 FLII MRPL46 KRTAP19-3 METTL1 NDUFB4 STARD7 SLC25A5 IMPDH2 ZNF322 SUMO4 ZBTB7A UQCC3 NDUFB2 LST1 PTCD1 RPS10 APH1A ABRAXAS1 PNKP MDM4 GSDMA
NXT1 CPD LIAS TUBD1

Gene list: LS 180
